Organism: Mus musculus
Source: miEAA, miRWalk GO mature

microRNAs (9):
- mmu-let-7b-5p
- mmu-miR-124-3p
- mmu-miR-149-5p
- mmu-miR-15a-5p
- mmu-miR-17-5p
- mmu-miR-181a-5p
- mmu-miR-24-3p
- mmu-miR-34b-5p
- mmu-miR-7b-5p

microRNA set: GO0005795 golgi stack
